# TG(22:4(7Z,10Z,13Z,16Z)/24:0/22:6(4Z,7Z,10Z,13Z,16Z,19Z))

Organism: Homo sapiens
Source: Harmonizome dataset HMDB Metabolites of Enzymes
Set type: metabolite
Association: protein-metabolite associations by manual literature curation
Measurement: association by literature curation

Genes (34):
MOGAT1, SLC27A1, MOGAT3, PNPLA4, APOB, APOA5, APOA1, DGAT1, P4HB, CPT1A, MTTP, PLB1, MGLL, CES1, CD36, PNLIP, LIPG, LIPA, LIPC, CETP, APOE, CEL, LPL, APOC3, CPT2,
LIPE, APOA4, PNLIPRP1, CPT1B, PNLIPRP2, PNPLA3, LIPF, DGAT2, MOGAT2

Link: http://www.hmdb.ca/metabolites/HMDB54701
